GO term: collateral sprouting
Species: Homo sapiens
Database: Gene Ontology annotations
Description: The process in which outgrowths develop from the shafts of existing axons.
Identifier: GO:0048668
Parent terms: is a developmental cell growth; is a developmental growth involved in morphogenesis; part of axonogenesis
Child terms with annotated genes: collateral sprouting in absence of injury (2)
Aspect: biological process
Evidence codes: IDA direct assay; IEA electronic annotation

Genes annotated directly (4):
- EFNA5 (ephrin A5): involved in, IEA
- NPR2 (natriuretic peptide receptor 2): involved in, IEA
- BDNF (brain derived neurotrophic factor): involved in, IDA (occurs in retinal cell) PMID:19036963
- PRKG1 (protein kinase cGMP-dependent 1): involved in, IEA

Further genes annotated to more specific terms (2):
- APP (amyloid beta precursor protein)
- COBL (cordon-bleu WH2 repeat protein)
